# Bifid sacrum

Organism: Homo sapiens
Source: Human Phenotype Ontology gene annotations

Presence of a bifid sacral bone.

Genes with this phenotype in their diseases (1):
- MNX1 (motor neuron and pancreas homeobox 1): Currarino triad (OMIM:176450)

Identifier: HP:0009791
Parent terms: is a Sacral segmentation defect
